# positive regulation of melanocyte differentiation

Organism: Rattus norvegicus
Source: Gene Ontology annotations
Aspect: biological process
Evidence codes: IEA electronic annotation; ISO sequence orthology

Any process that activates or increases the frequency, rate or extent of melanocyte differentiation.

Genes annotated directly (5):
- Adamts9 (ADAM metallopeptidase with thrombospondin type 1 motif, 9): acts upstream of or within, ISO | involved in, IEA
- Bcl2 (BCL2, apoptosis regulator): acts upstream of or within, ISO
- Kitlg (KIT ligand): acts upstream of or within, ISO
- Zeb2 (zinc finger E-box binding homeobox 2): involved in, ISO
- Adamts20 (ADAM metallopeptidase with thrombospondin type 1 motif, 20): acts upstream of or within, ISO | involved in, IEA

Identifier: GO:0045636
Synonyms: positive regulation of melanophore differentiation; up regulation of melanocyte differentiation; up-regulation of melanocyte differentiation; upregulation of melanocyte differentiation
Parent terms: is a regulation of melanocyte differentiation; is a positive regulation of pigment cell differentiation
Regulates: positively regulates melanocyte differentiation
